# ZNF688 (zinc finger protein 688)

Organism: Homo sapiens
Source: ChEA3 tissue library, breast
Content: genes co-expressed with the factor in samples of this tissue

Co-expressed genes (300):
AC008686.1 HMGN1P14 ALG14 GBP1P1 HTATSF1P1 RPS3AP46 TBR1 GCM1 GPR35 ZNF333 SPATA4 SLC25A48 PGBD4 FGF8 EMX2 CACNA1A RP5-928E24.4 CELF5 SHOX SULT1A1 FAM76A LMO3 PPIL6 CDKL1 SYCP3
KLLN SLC60A2P1 DAW1 RP11-24B13.2 CELF4 SYT14 RP11-154D6.2 ZNF66 CD3G ABC7-42418200C9.1 USF1 IL5RA NIFKP4 SLC3A1 PCNX2 RP5-994D16.11 AC091493.1 LRRC37A AC006509.7 MYO3B DCLRE1C EFR3B FKBP9P1 RAB12 SCUBE1
GPLD1 RSRC1 ZNF268 PPM1N PCDHB1 SLC4A1 SUZ12P1 ZNF280B DPP6 GDPGP1 SIX3 POU2F3 TRIM72 ZNF414 RPS2P45 PTGIR RP11-113I24.1 GTF2H5 AC004386.4 RHD SRGAP2B ZNF578 ADRB1 CNKSR2 MIR9-1HG
SERAC1 PIAS2 FOXP2 CNR2 SPATA17 LLNLF-187D8.1 RRN3P3 CFAP157 ARID3A BTBD7P1 BROX MTHFD2P1 SCYL3 RP11-628J14.1 PDGFA ELAVL3 FBXL17 RNASEH2B ZNG1C SLC30A7 CEBPZOS ERCC4 CTD-2369P2.10 NTNG1 HNRNPA1P54
DNASE1 AMER3 ZNF284 NEK8 PIGX RP11-43P5.1 HYPK RAD54L2 OLA1P2 ZC2HC1C MON1B ZNF286B CSF2RA STAG2 TTC39C Z97634.3 RIPPLY3 U2AF1L4 LRRC4C ZNF26 YIPF4 DNAAF10 USP27X ZNF70 ZNF546
C9orf78 CCDC27 RAB2B ANKS1B GPATCH2 GRM3 OPRK1 CPEB1 BCDIN3D AFMID OSBPL6 MIX23 TIMM50 REX1BD C10orf67 ERN2 TOX4 HAGH APOOL RP11-507M3.1 ZNHIT1 BCORP1 PPARA SFI1 GPR85
MYOG CCNDBP1 RP11-448N11.3 TSLIG1 MS4A10 ACVR2A RP11-157B13.1 RP11-157B13.14 GABBR2 GRIA4 SNRNP35 PET100 NR1I3 H2BC26 FAM124A DNAJB5P1 RPLP0P2 ACYP2 HIF3A DNMT3A ABHD1 RP11-93O17.2 DCUN1D3 PDE4C SCLY
EYA1 GPALPP1 RP11-503N18.5 TFAP4 RP11-473P24.2 EXOSC6 RP11-108F14.1 RBMY2YP ZC3H8 TRBV22OR9-2 RP11-19P22.3 OR8I4P CYCSP35 TSPY18P TSPY19P USP9YP8 B3GALT1 USP9YP18 AC006335.6 NEUROD1 RP4-569D19.5 DLGAP5P1 PCBD2 USP9YP30 AC010086.5
ZNF736P4Y MTND1P12 MTND3P3 AC087651.1 RP11-356K22.1 RP11-160K17.1 GU182353.5 BPY2DP RP11-483E23.12 RP11-536P16.11 AC010518.3 IGHVIII-5-1 RP11-147B8.3 RP11-932O9.3 RP11-395E19.5 RP6-166C19.12 RP6-166C19.13 RP6-166C19.15 RP6-166C19.19 RP6-166C19.21 ABC12-47043100G14.2 AC005042.1 AC006499.9 AC007742.3 AC008622.1
AC008641.1 AC010518.2 AC011380.1 AC012363.1 AC016734.1 AC018902.1 AC022210.1 AC026449.1 AC055866.1 AC069499.1 AC073130.2 AC098784.1 AC104581.1 AC105009.1 AL135842.1 AL138751.1 AL158839.1 AL356135.1 AP001888.1 CDY17P CH17-184J24.2 CH17-184J24.3 CH17-184J24.4 CH17-220P3.1 CH17-220P3.2
CH17-220P3.3 CR759815.1 CR847794.1 GPM6BP1 GPM6BP2 GU182354.3 GU182358.3 HSFY6P HSFY7P HSFY8P IGHD1-1 IGHD1-14 IGHD1-20 IGHD1-26 IGHD1-7 IGHD1OR15-1A IGHD1OR15-1B IGHD2-21 IGHD2-8 IGHD4-11 IGHD4-17 IGHD4-23 IGHD4-4 IGHD4OR15-4A IGHD4OR15-4B
IGHD5-12 IGHD5-18 IGHD5-24 IGHD5-5 IGHD5OR15-5A IGHD5OR15-5B IGHD6-13 IGHD6-19 IGHD6-25 IGHD6-6 IGHD7-27 IGHVII-15-1 IGHVIII-22-2 MICG NMTRS-TGA3-1 OFD1P13Y RAB9AP2 RAB9AP5 RP1-66C13.2 RP11-145M9.2 RP11-157B13.10 RP11-324E6.8 RP11-467N20.8 RP5-1174J21.1 RP6-166C19.18
